microRNA set: inner ear morphogenesis
Species: Mus musculus
Database: miEAA, miRPathDB GO Biological process mature

microRNAs (1):
mmu-miR-211-5p
